# linear polyubiquitin binding

Organism: Bos taurus
Source: Gene Ontology annotations
Aspect: molecular function
Evidence codes: IBA biological aspect of ancestor; ISS sequence or structural similarity

Binding to a linear polymer of ubiquitin. Linear ubiquitin polymers are formed by linking the amino-terminal methionine (M1) of one ubiquitin molecule to the carboxy-terminal glycine (G76) of the next.

Genes annotated directly (2):
- IKBKG (inhibitor of nuclear factor kappa B kinase regulatory subunit gamma): enables, ISS
- RNF31 (ring finger protein 31): enables, IBA

Identifier: GO:1990450
Synonyms: M1-linked ubiquitin chain binding
Parent terms: is a ubiquitin binding
